# cellular response to thyrotropin-releasing hormone

Organism: Gallus gallus
Source: Gene Ontology annotations
Aspect: biological process
Evidence codes: IEA electronic annotation

Any process that results in a change in state or activity of a cell (in terms of movement, secretion, enzyme production, gene expression, etc.) as a result of a thyrotropin-releasing hormone (TRH) stimulus. TRH increases the secretion of thyroid-stimulating hormone by the anterior pituitary.

Genes annotated directly (1):
- TSHR (thyroid stimulating hormone receptor): involved in, IEA

Identifier: GO:1905229
Synonyms: cellular response to protirelin
Parent terms: is a cellular response to peptide hormone stimulus; is a response to thyrotropin-releasing hormone
